# RNA polymerase II cis-regulatory region sequence-specific DNA binding

Organism: Canis lupus familiaris
Source: Gene Ontology annotations
Aspect: molecular function
Evidence codes: IBA biological aspect of ancestor; IEA electronic annotation; ISS sequence or structural similarity

Binding to a specific upstream regulatory DNA sequence (transcription factor recognition sequence or binding site) located in cis relative to the transcription start site (i.e., on the same strand of DNA) of a gene transcribed by RNA polymerase II.

Genes annotated directly (10):
- ATF4 (activating transcription factor 4): contributes to, IEA
- CEBPB (CCAAT enhancer binding protein beta): contributes to, IEA | enables, IBA; IEA
- HOXB1 (homeobox B1): contributes to, IEA | enables, IBA; IEA
- NFYA (nuclear transcription factor Y subunit alpha): contributes to, IEA | enables, IEA
- NFYB (nuclear transcription factor Y subunit beta): contributes to, IBA | enables, IEA
- PAX8 (paired box 8): enables, ISS; IBA; IEA
- SNAPC4 (small nuclear RNA activating complex polypeptide 4): contributes to, IBA | enables, IEA
- SOX9 (SRY-box transcription factor 9): enables, IBA; IEA; ISS
- TCF15 (transcription factor 15): contributes to, IEA
- TP53 (tumor protein p53): enables, IEA; ISS; IBA

Genes annotated directly: enables, IEA (282):
A0A8I3MKG0 A0A8I3MMA4 A0A8I3MU03 A0A8I3MV83 A0A8I3NL68 A0A8I3P0X2 A0A8I3P1W6 A0A8I3P559 A0A8I3P7J3 A0A8I3RZN4 A0A8I3S2G7 A0A8I3S3M4 A0A8I3S522 A0A8I3S594 AGO1 ASCL1 ASCL2 ASCL5 ATF2 ATF6B ATOH1 BATF2 BPTF CALCOCO1 CARF
CCAR1 CDK9 CDX1 CDX2 CDX4 CHD7 CLOCK CREB1 CREB3L2 CTCFL CUX2 CXorf65 DBP DHX36 DHX9 DNMT3A EGR2 ELF1 ELF3 ELK1 ELK4 EPAS1 ERG ESR1 ESR2
ESRRA ETS2 ETV1 ETV6 FOSL2 FOXP1 GABPA GLI1 GMEB2 GRHL2 GSX1 GTF2IRD1 HAND1 HBP1 HDAC1 HDAC6 HIF1A HOXA11 HOXB3 IKZF1 IRF2 IRF4 IRF5 IRF8 IRX1
IRX2 IRX5 ISL1 JDP2 KDM1A KLF12 KLF4 KLF5 KLF6 LHX2 LOC100684878 LOC100685292 LOC100855887 LOC102152102 LOC102156679 LOC111098992 LOC119865621 LOC119876014 LOC119878743 LOC479185 LOC482280 LOC484540 LOC484590 LOC484934 LRRFIP1
MAF MAZ MED8 MEF2A MEF2C MEOX1 MSC MTA1 MXD1 MYB MYT1L NEUROD6 NEUROG3 NFATC3 NFE2L1 NFIA NFIB NFIX NFKB1 NFKBIZ NFYC NKRF NKX2-2 NKX2-5 NLRC5
NOTO NPAS4 NR1H3 NR1I2 NR3C1 NR5A1 NR6A1 OGG1 OVOL2 PAX2 PAX6 PDX1 PER1 PITX1 PITX2 PITX3 PLAGL2 POGZ POU2F1 PRDM5 PROX2 RAD23B RARB RARG RBBP4
RBL2 RBPJ RFX1 RFX3 RFX4 RFX8 RORA RORB RORC RUNX2 RUNX3 RUVBL2 SAFB SALL1 SALL2 SALL3 SALL4 SATB1 SIX1 SIX5 SMAD1 SMAD3 SMAD9 SMYD3 SOHLH2
SOX13 SOX30 SOX5 SP2 SP8 SPI1 SPIC SREBF1 SREBF2 SRF SUZ12 TAL1 TBX18 TBX2 TBX3 TCF3 TEAD1 TEF TET1 TET3 TFAP2B TFAP2C TFAP2E TFCP2L1 TFCP2L6
TFEC THAP1 THRAP3 THRB TLX1 TLX2 TLX3 TOP1 TP73 VAX2 WBP2 YAP1 ZBED1 ZBTB33 ZBTB34 ZBTB49 ZBTB5 ZBTB7C ZBTB8B ZEB2 ZFP41 ZFP64 ZFP90 ZIC3 ZIC4
ZNF112 ZNF132 ZNF146 ZNF169 ZNF175 ZNF19 ZNF197 ZNF200 ZNF213 ZNF215 ZNF229 ZNF236 ZNF260 ZNF277 ZNF280C ZNF281 ZNF296 ZNF32 ZNF335 ZNF350 ZNF362 ZNF404 ZNF41 ZNF410 ZNF432
ZNF436 ZNF45 ZNF48 ZNF484 ZNF510 ZNF526 ZNF536 ZNF566 ZNF576 ZNF605 ZNF619 ZNF644 ZNF660 ZNF668 ZNF691 ZNF7 ZNF70 ZNF710 ZNF76 ZNF768 ZNF771 ZNF772 ZNF774 ZNF782 ZNF786
ZNF787 ZNF789 ZNF81 ZNF835 ZNF875 ZSCAN2 ZSCAN20

Genes annotated directly: enables, IBA (129):
- A0A8I3MGZ1
- ZNF623 (zinc finger protein 623)
- BMAL2 (basic helix-loop-helix ARNT like 2)
- ZFP69B (ZFP69 zinc finger protein B)
- ZNF574 (zinc finger protein 574)
- CTSK (cathepsin K)
- STAT2 (signal transducer and activator of transcription 2)
- ZNF205 (zinc finger protein 205)
- ZNF783 (zinc finger protein 783)
- A0A8I3MIW6
- ZNF652 (zinc finger protein 652)
- HIC2 (HIC ZBTB transcriptional repressor 2)
- LOC102154915 (zinc finger protein 470-like)
- A0A8I3P2U0
- ZNF16 (zinc finger protein 16)
- A0A8I3MYD1
- A0A8I3MEU5
- HES5 (hes family bHLH transcription factor 5)
- ZNF304 (zinc finger protein 304)
- HEY2 (hes related family bHLH transcription factor with YRPW motif 2)
- SP140 (SP140 nuclear body protein)
- MEIS2 (Meis homeobox 2)
- MZF1 (myeloid zinc finger 1)
- ZNF853 (zinc finger protein 853)
- ZNF274 (zinc finger protein 274)
- ZNF556 (zinc finger protein 556)
- STAT4 (signal transducer and activator of transcription 4)
- ZBTB32 (zinc finger and BTB domain containing 32)
- BSX (brain specific homeobox)
- LOC119881538 (zinc finger protein OZF-like)
- A0A8I3P9J8
- PBX2 (PBX homeobox 2)
- LOC111089988 (zinc finger protein 677-like)
- HES3 (hes family bHLH transcription factor 3)
- BCL6B (BCL6B transcription repressor)
- A0A8I3RPQ2
- A0A8I3RS26
- A0A8I3MTG6
- LOC611670 (zinc finger protein 514)
- ZNF286A (zinc finger protein 286A)
- A0A8I3MSZ9
- ZNF664 (zinc finger protein 664)
- EBF3 (EBF transcription factor 3)
- LOC119878088 (heat shock transcription factor, X-linked member 3-like)
- ZNF396 (zinc finger protein 396)
- VENTX (VENT homeobox)
- ZNF667 (zinc finger protein 667)
- LOC102152013 (zinc finger protein 850-like)
- ZFP92 (ZFP92 zinc finger protein)
- LOC119881384 (zinc finger protein 677-like)
- A0A8I3MVY1
- ZNF496 (zinc finger protein 496)
- ZNF366 (zinc finger protein 366)
- HSF5 (heat shock transcription factor 5)
- ZNF354B (zinc finger protein 354B)
- ZNF790 (zinc finger protein 790)
- ZNF846 (zinc finger protein 846)
- ZBTB25 (zinc finger and BTB domain containing 25)
- PEG3 (paternally expressed 3)
- ZNF275 (zinc finger protein 275)
- PRDM16 (PR/SET domain 16)
- ZBTB11 (zinc finger and BTB domain containing 11)
- HOXC13 (homeobox C13)
- LOC486787 (zinc finger protein 248)
- HES6 (hes family bHLH transcription factor 6)
- SP4 (Sp4 transcription factor)
- LOC119863913 (zinc finger protein 2 homolog)
- ZNF572 (zinc finger protein 572)
- LOC106559183 (zinc finger protein 345)
- ZNF114 (zinc finger protein 114)
- ZNF140 (zinc finger protein 140)
- ZNF785 (zinc finger protein 785)
- ZNF354A (zinc finger protein 354A)
- A0A8I3P1G5
- ZNF322 (zinc finger protein 322)
- ZNF184 (zinc finger protein 184)
- A0A8I3N3C2
- A0A8I3MSW4
- ZNF276 (zinc finger protein 276)
- A0A8I3MTI1
- HES7 (hes family bHLH transcription factor 7)
- LOC119870872 (zinc finger protein 256-like)
- ZNF713 (zinc finger protein 713)
- A0A8I3P7F0
- BARHL1 (BarH like homeobox 1)
- BMAL1 (basic helix-loop-helix ARNT like 1)
- ZNF879 (zinc finger protein 879)
- MYC (MYC proto-oncogene, bHLH transcription factor)
- LOC106559057 (zinc finger protein 569-like)
- ZNF300 (zinc finger protein 300)
- ZBTB4 (zinc finger and BTB domain containing 4)
- ZNF10 (zinc finger protein 10)
- ZKSCAN7 (zinc finger with KRAB and SCAN domains 7)
- ZNF283 (zinc finger protein 283)
- A0A8I3MSC0
- HOXB13 (homeobox B13)
- ZNF454 (zinc finger protein 454)
- HES2 (hes family bHLH transcription factor 2)
- A0A8I3MUU5
- LOC106558999 (zinc finger protein 677-like)
- TGIF2 (TGFB induced factor homeobox 2)
- ZNF334 (zinc finger protein 334)
- ZSCAN31 (zinc finger and SCAN domain containing 31)
- ZNF333 (zinc finger protein 333)
- A0A8I3ML65
- A0A8I3P8M2
- LOC488951 (zinc finger protein 37A)
- ZFX (zinc finger protein X-linked)
- ZSCAN1 (zinc finger and SCAN domain containing 1)
- TGIF2LX (TGFB induced factor homeobox 2 like X-linked)
- ZNF829 (zinc finger protein 829)
- A0A8I3MH75
- ZNF507 (zinc finger protein 507)
- ZNF583 (zinc finger protein 583)
- A0A8I3PF32
- ZNF697 (zinc finger protein 697)
- ZNF174 (zinc finger protein 174)
- ZNF792 (zinc finger protein 792)
- ZNF689 (zinc finger protein 689)
- A0A8I3MT66
- ZNF793 (zinc finger protein 793)
- A0A8I3SAV6
- PKNOX2 (PBX/knotted 1 homeobox 2)
- ZNF461 (zinc finger protein 461)
- ZNF865 (zinc finger protein 865)
- PKNOX1 (PBX/knotted 1 homeobox 1)
- ZNF8 (zinc finger protein 8)
- A0A8I3MV54
- ZSCAN22 (zinc finger and SCAN domain containing 22)

Genes annotated directly: enables, IBA; IEA (519):
TEAD4, MLXIPL, ANHX, TP63, TFCP2, ZFP62, KLF3, ZNF485, GLI2, RAX2, RUNX1, PBX3, ZNF394, ZSCAN26, BACH1, IRF3, IKZF4, GATA6, PRRX1, LOC106559648, SIX3, ZNF746, PAX7, ZEB1, ZNF182,
LOC100684414, CIART, ZNF460, KLF11, FOXD3, ZNF383, LOC106558942, ZNF683, NR5A2, GRHL3, NKX3-2, SKIL, MSGN1, ZNF24, HOXA5, NACC1, KDM6A, SOX14, HOXB2, CREB3L3, MXD3, TCF7, KLF9, HOXC11, A0A8I3NSN9,
HLF, LOC100682968, POU3F4, ZNF252, POU6F1, A0A8I3MNB4, ZBTB37, FOXP2, MYF6, ZNF217, FOXC1, ZSCAN29, ZBTB7B, LEF1, YY1, ZNF22, MYCN, ZNF23, NKX2-6, HOXA2, ZNF554, LOC119863904, NPAS2, LOC609817, LOC102155336,
ZNF395, LOC111089966, STAT3, LOC119870876, ZNF143, GSC, ZNF398, CC2D1A, NFATC4, GSC2, ZNF516, VDR, ATF3, ZNF606, SP5, NR2C2, RFX2, HOXA1, FOXD2, EN1, MLX, ZKSCAN4, HOXB5, TCF4, ARNT,
PAX4, SCRT2, HIVEP3, ZNF135, DMRTA1, SIX2, ZKSCAN1, ZIC1, ZNF263, REPIN1, ZIC5, LOC100686431, SOX6, ONECUT3, JUND, ZNF648, GCM2, MAFA, ZIC2, A0A8I3S165, LOC484341, ST18, GCM1, POU3F3, GATA3,
TFAP4, LOC481709, SMAD5, IRF6, MYT1, PRDM15, ZNF646, DPRX, UTY, NR1H2, ZNF567, DLX3, PROP1, FOXC2, HHEX, ZSCAN25, NR2E3, HNF1B, SP1, TCF7L2, LOC607038, ZNF662, ZNF75D, ZBTB43, A0A8I3MLV4,
ZSCAN4, TCF12, LOC119871425, HESX1, TGIF1, ZBTB17, HOXA10, DMRTA2, ZNF565, NFATC2, EGR4, FOXI2, ZKSCAN2, FEZF2, NR4A2, NKX1-1, PPARA, LOC487079, EVX2, ZNF18, STAT6, MEF2D, ZBTB7A, EVX1, MIXL1,
NOBOX, POU4F3, SOX18, ZNF639, FOXO1, ZBTB20, ZNF740, MAFK, SOX3, GFI1, HOXD3, A0A8I3MJY8, GZF1, ZNF280B, KLF17, DMRTB1, MESP2, NKX3-1, MYBL1, HOXD10, FOXF2, EGR1, NR1D1, FOXA1, FOXF1,
PRRX2, BATF, IRX4, DMTF1, EGR3, MITF, EMX1, RFX7, INSM2, HINFP, DLX4, FOXE3, LOC119870089, SP6, NR1I3, CREB3, IKZF3, GLIS3, ZNF575, PLAG1, HOXA13, HOXD9, A0A8I3MCV7, GLI3, LOC102151838,
DMRT2, HELT, NKX2-3, NKX2-8, LOC100685048, KLF1, ZSCAN30, EBF1, ZNF282, PBX1, NR1H4, TCF7L1, KLF2, MAFB, IRF1, CC2D1B, KDM6B, A0A8I3SCL8, DMRT3, MAFF, ZFP28, SKI, SCRT1, KLF7, LOC119875988,
ZKSCAN8, MTF1, DLX5, PAX9, KCNIP3, ZBTB16, MEIS1, FOXP3, KLF15, WIZ, LOC119868751, ZBTB22, ZFHX3, SOX15, HOXA4, ZBTB10, ZNF12, FOXO6, SKOR1, EN2, CREM, NANOG, FOXJ3, ZNF408, RAX,
ZSCAN10, ZNF280D, JUNB, A0A8I3PVQ3, TFE3, TEAD3, ZNF157, NKX1-2, GLIS1, FOXO4, BACH2, NR2C1, ZBTB12, NKX2-4, HIVEP1, NFATC1, TEAD2, WT1, LOC100685630, SOX10, SLC2A4RG, USF1, JUN, SOX12, A0A8I3PUR9,
ZFP1, HOXB7, ZNF444, ZNF500, SKOR2, ZKSCAN5, PLAGL1, ZBTB9, ZBTB8A, SMAD2, ZNF382, SOX8, SNAI2, HSF4, ZNF483, POU4F1, BCL11B, DACH1, ZNF521, NR4A1, NRL, HOXC10, REL, FOXE1, FOXI3,
ZNF397, SP9, DLX1, CREB3L4, PATZ1, KLF18, FOXJ2, HOXD13, FOXA2, NR2F6, GFI1B, SOX4, GATA4, ZNF329, POU3F1, FOXL1, HOXC6, KLF10, SIX4, LOC482938, ZFP14, NFKB2, ZFP42, GLIS2, KLF16,
LOC102152670, PAX5, MYOD1, A0A8I3MD81, MEOX2, ZFP2, CEBPE, POU2F3, ZNF287, ZNF250, RELA, A0A8I3MJY7, CTCF, OVOL3, ATF1, FOS, EBF2, ZNF34, LOC100685462, ZNF317, HOXB6, POU5F1, HOXA3, ZNF777, RFX5,
HOXD4, GATA1, MAFG, ZNF341, ZBTB14, LOC481675, ZNF449, SNAI1, ZNF285, ZNF367, HOXC4, ZNF550, ZNF580, LOC119870868, POU1F1, NKX6-2, SMAD4, NR2E1, SOX7, ONECUT2, NFIC, FOXJ1, PROX1, HIVEP2, ZFHX2,
PPARG, BHLHE40, ZNF621, NACC2, ZBTB6, RELB, KLF13, ZBTB46, LOC100686099, GATA2, ZSCAN12, MYOG, CRX, EMX2, ZNF704, MXI1, HNF1A, IRX6, NR4A3, SOHLH1, RARA, POU3F2, BHLHE41, ZNF148, LYL1,
CEBPG, FOXD1, ZNF711, FOXS1, POU6F2, ZIM2, HOXD1, OVOL1, GATA5, ZNF391, HOXA7, ZGPAT, FOXB2, PRDM1, ONECUT1, MLXIP, SP3, ZNF79, FOXO3, A0A8I3NZU7, NHLH1, FOXI1, ZNF624, POU2F2, FOSL1,
NR1D2, HOXB4, ZNF674, SIX6, SATB2, THRA, DMRT1, STAT5A, ZNF750, TCFL5, SRY, MYF5, GMEB1, MEF2B, PAX1, OTX2, BATF3, SOX21, DLX2, ZNF502, KLF14, MYBL2, HEYL, USF2, NKX6-3,
HOXA9, ZNF219, LOC484969, DDIT3, ZNF628, ATF6, ZSCAN16, RREB1, MXD4, RFX6, LOC484365, FOXA3, ZFHX4, ZNF581, HSF2, FOXP4, VAX1, MNT, SOX17, HOXB9, TAL2, ZNF189, DLX6, MESP1, FOXK2,
PAX3, FOXL3, POU4F2, FOXB1, ZNF239, BCL11A, HOXC5, IKZF5, UBP1, OTX1, IKZF2, GRHL1, FOXK1, SOX11, HOXA6, NKX6-1, SNAI3, IRX3, LOC484559

Genes annotated directly: enables, IEA; IBA (33):
A0A8I3MZV1 E2F1 E2F2 E2F3 E2F4 E2F5 E2F6 E2F7 E2F8 EOMES FOSB HNF4A HNF4G MGA NFAT5 NFE2 NFE2L2 NFE2L3 NKX2-1 PPARD RBPJL TBR1 TBX1 TBX10 TBX15
TBX19 TBX20 TBX21 TBX4 TBX5 TBX6 TBXT TFEB

Shown not to apply (3):
- DMRTC2 (DMRT like family C2): enables, IBA
- LOC491957 (doublesex- and mab-3-related transcription factor C2): enables, IBA
- PASD1 (PAS domain containing repressor 1): enables, IBA

Further genes annotated to more specific terms (24):
AR ATOH7 ATOH8 BHLHE22 BHLHE23 CREB3L1 CRY1 FIGLA HAND2 MYBBP1A NEUROD1 NEUROD2 NEUROD4 NEUROG1 NEUROG2 NR3C2 OLIG1 OLIG2 PGR PTF1A RXRB TCF21 TRIM24 TWIST1

Identifier: GO:0000978
Parent terms: is a RNA polymerase II transcription regulatory region sequence-specific DNA binding; is a cis-regulatory region sequence-specific DNA binding
Child terms with annotated genes: serum response element binding (1); estrogen response element binding (9); cAMP response element binding (7); retinoic acid-responsive element binding (2); vitamin D response element binding (1); E-box binding (47)
